# regulation of cAMP/PKA signal transduction

Organism: Rattus norvegicus
Source: Gene Ontology annotations
Aspect: biological process
Evidence codes: IDA direct assay; IEA electronic annotation; IMP mutant phenotype; ISO sequence orthology; ISS sequence or structural similarity

Any process that modulates the frequency, rate or extent of cAMP/PKA signal transduction.

Genes annotated directly (4):
- Lrrk2 (leucine-rich repeat kinase 2): involved in, ISS (occurs in cerebral cortex neuron); IEA; ISO
- Pde4d (phosphodiesterase 4D): involved in, IMP PMID:18073242
- Sctr (secretin receptor): involved in, IMP PMID:12403838
- Akap6 (A-kinase anchoring protein 6): involved in, IDA PMID:12709444

Genes annotated directly: acts upstream of or within, ISO (4):
Grin2b Pde10a Pde4a Sesn2

Further genes annotated to more specific terms (59):
- Adcyap1 (adenylate cyclase activating polypeptide 1)
- Adgrv1 (adhesion G protein-coupled receptor V1)
- Adipoq (adiponectin, C1Q and collagen domain containing)
- Adora2b (adenosine A2B receptor)
- App (amyloid beta precursor protein)
- Calcr (calcitonin receptor)
- Chga (chromogranin A)
- Crh (corticotropin releasing hormone)
- Crhr1 (corticotropin releasing hormone receptor 1)
- Crhr2 (corticotropin releasing hormone receptor 2)
- Ece1 (endothelin converting enzyme 1)
- Ghrh (growth hormone releasing hormone)
- Gip (gastric inhibitory polypeptide)
- Gpr3 (G protein-coupled receptor 3)
- Iapp (islet amyloid polypeptide)
- Insl3 (insulin-like 3)
- Lpar1 (lysophosphatidic acid receptor 1)
- Mc1r (melanocortin 1 receptor)
- Mif (macrophage migration inhibitory factor)
- Myom1 (myomesin 1)
- Nps (neuropeptide S)
- Npsr1 (neuropeptide S receptor 1)
- Npy2r (neuropeptide Y receptor Y2)
- Nrxn1 (neurexin 1)
- Nucb2 (nucleobindin 2)
- Oprl1 (opioid related nociceptin receptor 1)
- Pde11a (phosphodiesterase 11A)
- Pde1b (phosphodiesterase 1B)
- Pde1c (phosphodiesterase 1C)
- Pde2a (phosphodiesterase 2A)
- Pde3a (phosphodiesterase 3A)
- Pde3b (phosphodiesterase 3B)
- Pde4b (phosphodiesterase 4B)
- Pde4c (phosphodiesterase 4C)
- Pde5a (phosphodiesterase 5A)
- Pde6a (phosphodiesterase 6A)
- Pde6b (phosphodiesterase 6B)
- Pde6c (phosphodiesterase 6C)
- Pde7a (phosphodiesterase 7A)
- Pde8b (phosphodiesterase 8B)
- Pde9a (phosphodiesterase 9A)
- Pebp1 (phosphatidylethanolamine binding protein 1)
- Pja1 (praja ring finger ubiquitin ligase 1)
- Pja2 (praja ring finger ubiquitin ligase 2)
- Pkia (cAMP-dependent protein kinase inhibitor alpha)
- Prkar1a (protein kinase cAMP-dependent type I regulatory subunit alpha)
- Prkar1b (protein kinase cAMP-dependent type I regulatory subunit beta)
- Prkar2a (protein kinase cAMP-dependent type II regulatory subunit alpha)
- Prkar2b (protein kinase cAMP-dependent type II regulatory subunit beta)
- Rab13 (RAB13, member RAS oncogene family)
- Ramp3 (receptor activity modifying protein 3)
- Rbm12 (RNA binding motif protein 12)
- Sct (secretin)
- Spatc1l (spermatogenesis and centriole associated 1-like)
- Stk25 (serine/threonine kinase 25)
- Taar1 (trace-amine-associated receptor 1)
- Ttn (titin)
- Ucn (urocortin)
- Vip (vasoactive intestinal peptide)

Identifier: GO:0141161
Synonyms: regulation of cAMP/PKA signaling
Parent terms: is a regulation of intracellular signal transduction
Regulates: regulates cAMP/PKA signal transduction
Child terms with annotated genes: negative regulation of cAMP/PKA signal transduction (30); positive regulation of cAMP/PKA signal transduction (32)
